# REACTOME_LANOSTEROL_BIOSYNTHESIS

Organism: Homo sapiens
Source: MSigDB 2026.2.Hs, Reactome pathways

Lanosterol biosynthesis

Members (14):
HMGCS1, FDPS, MVK, GGPS1, IDI2, ACAT2, PLPP6, MVD, PMVK, HMGCR, IDI1, LSS, FDFT1, SQLE

Exact source: R-HSA-9969896
